Set: CA5B
Species: Homo sapiens
Database: Harmonizome dataset Pathway Commons Protein-Protein Interactions
Description: carbonic anhydrase VB, mitochondrial. Carbonic anhydrases (CAs) are a large family of zinc metalloenzymes that catalyze the reversible hydration of carbon dioxide. They participate in a variety of biological processes, including respiration, calcification, acid-base balance, bone resorption, and the formation of aqueous humor, cerebrospinal fluid, saliva, and gastric acid. They show extensive diversity in tissue distribution and in their subcellular localization. CA VB is localized in the mitochondria and shows the highest sequence similarity to the other mitochondrial CA, CA VA. It has a wider tissue distribution than CA VA, which is restricted to the liver. The differences in tissue distribution suggest that the two mitochondrial carbonic anhydrases evolved to assume different physiologic roles. [provided by RefSeq, Jul 2008] (NCBI Entrez Gene Database, 11238)
Link: http://www.ncbi.nlm.nih.gov/gene/11238
Set type: interacting protein
Association: protein-protein associations from low-throughput or high-throughput protein-protein interaction data
Measurement: association by data aggregation

Genes (1):
- ELAVL1 (ELAV like RNA binding protein 1)
